Organism: Mus musculus
Source: CellMarker 2.0
Tissue: Bone marrow
Condition: normal

Marker genes (1):
- Tnmd (tenomodulin): experiment (PMID 34957577)

Cell type: Tenocyte, Bone marrow
Cell Ontology: CL:0000388
Papers: Single-cell transcriptomics of LepR-positive skeletal cells reveals heterogeneous stress-dependent stem and progenitor pools. The EMBO journal 2021 (PMID 34957577)
